Organism: Homo sapiens
Source: UniBind robust binding sites (part 4 of 6)
Method: ChIP-seq peaks with a well-placed motif match, within 1000 bases of a transcription start site; from most of the collection's experiments

Genes with a site, most supported first, continued:
ZSWIM1, CTSA, NEURL2, PLTP, PCIF1, AL162458.1, ZNF335, SLC12A5, SLC12A5-AS1, CD40, SLC35H1, LOC124904917, ELMO2, TP53RK, ENSG00000271784, SLC2A10, RNU6-563P, NCOA3, ARFGEF2, CSE1L, CSE1L-DT, DDX27, ZNFX1, ZFAS1, SNORD12C,
ENSG00000274760, ENSG00000277830, KCNB1, B4GALT5, SLC9A8, SPATA2, RNF114, UBE2V1, PEDS1-UBE2V1, PEDS1, AL161937.1, LINC01275, LINC01273, CEBPB, CEBPB-AS1, LINC01270, LINC01271, PTPN1, PARD6B, BCAS4, ADNP, ADNP-AS1, KCNG1, ZFP64, ZNF217,
MIR4756, PFDN4, DOK5, MIMS2, RTF2, PCK1, PMEPA1, NKILA, RAB22A, ENSG00000291067, VAPB, STX16, STX16-NPEPL1, GNAS-AS1, ENSG00000274491, ENSG00000275069, GNAS, NELFCD, ENSG00000285091, ATP5F1E, ENSG00000289837, PRELID3B, SYCP2, FAM217B, PPP1R3D,
LSM14B, SS18L1, ENSG00000130703, ADRM1, RPS21, RPS21-DT, CABLES2, SLCO4A1, AL357033.1, AL357033.3, COL9A3, TCFL5, DIDO1, AL117379.1, GID8, YTHDF1, NKAIN4, ARFGAP1, PPDPF, PTK6, FNDC11, HELZ2, STMN3, RTEL1-TNFRSF6B, RTEL1,
SLC2A4RG, ENSG00000229299, TPD52L2, ENSG00000268858, ENSG00000290226, DNAJC5, MIR647, MIR1914, UCKL1, ZNF512B, SAMD10, PRPF6, TCEA2, OPRL1, RGS19, PCMTD2, LOC102724023, LOC105377134, HSPA13, NRIP1, BTG3, C21orf91, MRPL39, ATP5PF, GABPA,
APP, APP-DT, ADAMTS1, HEMK2, LTN1, USP16, AF129075.2, CCT8, TIAM1, TIAM1-AS1, SOD1, ENSG00000234509, MIS18A, MRAP, URB1, ENSG00000256073, SYNJ1, PAXBP1-AS1, ENSG00000223799, IL10RB, IFNAR1, ENSG00000289238, ENSG00000289939, TMEM50B, DNAJC28,
GART, SON, ITSN1, CRYZL1, SLC5A3, MRPS6, ENSG00000272657, SETD4, ENSG00000236677, CBR1, ENSG00000289001, CBR3, CBR3-AS1, DOP1B, MORC3, AP000692.2, CHAF1B, HLCS, TTC3, PIGP, AP001432.1, VPS26C, AP001412.1, DYRK1A, AP001437.1,
AP001437.2, ETS2, ENSG00000205622, PSMG1, AF129408.1, HMGN1, GET1, GET1-SH3BGR, LCA5L, SH3BGR, MIR6508, BACE2, MIR3197, MX1, ENSG00000227702, PRDM15, ZBTB21, ZNF295-AS1, RSPH1, RSPH1-DT, NDUFV3, PKNOX1, U2AF1, ENSG00000286549, PDXK,
AP001053.1, CSTB, AATBC, AGPAT3, TRAPPC10, GATD3, PFKL, CFAP410, AP001062.2, LRRC3, LRRC3-DT, SUMO3, ADARB1, SSR4P1, POFUT2, ENSG00000223768, COL18A1, ENSG00000273796, SLC19A1, ENSG00000288885, PCBP3, AP001476.2, SPATC1L, ENSG00000228404, LSS,
MCM3AP-AS1, MCM3AP, YBEY, C21orf58, PCNT, DIP2A, ENSG00000289421, PRMT2, ENSG00000289511, IL17RA, TMEM121B, LINC01664, HDHD5, HDHD5-AS1, ADA2, CECR2, BCL2L13, ATP6V1E1, BID, MIR648, MICAL3, PEX26, AC016027.1, ENSG00000288683, USP18,
DGCR2, ESS2, ENSG00000260924, ENSG00000289481, SLC25A1, CLTCL1, ENSG00000287146, HIRA, MRPL40, UFD1-AS1, C22orf39, UFD1, CDC45, SEPTIN5, SEPT5-GP1BB, GNB1L, RTL10, ENSG00000289960, TXNRD2, COMT, ARVCF, TANGO2, MIR185, DGCR8, TRMT2A,
RANBP1, ZDHHC8, PRODHLP, DGCR6L, AC007663.3, ZNF74, SCARF2, KLHL22, MED15, TMEM191A, SNAP29, PI4KA, CRKL, ENSG00000285314, THAP7, THAP7-AS1, P2RX6, ENSG00000284130, LRRC74B, ENSG00000206145, ENSG00000290799, TMEM191C, UBE2L3, YDJC, CCDC116,
SDF2L1, LOC107985532, MIR301B, PPIL2, YPEL1, MAPK1, PPM1F, ENSG00000224086, TOP3B, ENSG00000286129, ZNF280B, ZNF280A, GNAZ, RSPH14, RAB36, BCR, BCRP8, GUSBP11, ENSG00000290440, CHCHD10, SMARCB1, DERL3, SLC2A11, AP000350.5, CABIN1,
GGT5, SPECC1L, ENSG00000215464, SPECC1L-ADORA2A, ADORA2A, SNRPD3, GUCD1, GGT1, LRRC75B, KIAA1671, GRK3, GRK3-AS1, HPS4, SRRD, TFIP11, TFIP11-DT, TPST2, MIAT, ENSG00000226912, Z99774.1, MIATNB, ENSG00000275942, ENSG00000276991, LINC01638, AL020994.3,
MN1, PITPNB, TTC28-AS1, ENSG00000277460, TTC28, HSCB, CHEK2, XBP1, Z93930.2, ZNRF3, KREMEN1, RHBDD3, EWSR1, GAS2L1, AP1B1, ENSG00000290778, THOC5, NIPSNAP1, NF2, ZMAT5, UQCR10, ASCC2, MTMR3, ENSG00000279699, CASTOR1,
SF3A1, CCDC157, SEC14L2, MTFP1, PES1, SLC35E4, DUSP18, OSBP2, MORC2, TUG1, SMTN, SELENOM, PLA2G3, RNF185, MIR3928, LIMK2, PATZ1, DRG1, EIF4ENIF1, AL096701.4, SFI1, PISD, PRR14L, DEPDC5, YWHAH,
YWHAH-AS1, ENSG00000230866, FBXO7, TIMP3, LARGE1, HMGXB4, TOM1, AL008635.1, Z82244.2, Z82244.1, HMOX1, MCM5, RBFOX2, Z95114.4, APOL4, MIR6819, MYH9, MYH9-DT, AL022313.2, TXN2, FOXRED2, EIF3D, IFT27, MPST, TST,
ENSG00000287236, MFNG, GGA1, SH3BP1, ENSG00000285304, PDXP-DT, PDXP, LGALS1, ENSG00000100101, NOL12, TRIOBP, GCAT, ANKRD54, MIR658, EIF3L, MICALL1, POLR2F, C22orf23, PICK1, PLA2G6, MAFF, TMEM184B, CSNK1E, ENSG00000291015, TPTEP2-CSNK1E,
DMC1, CBY1, FAM227A, JOSD1, GTPBP1, SUN2, DNAL4, APOBEC3B, APOBEC3C, ENSG00000284554, APOBEC3H, CBX7, LOC124905119, RPL3, SNORD43, SYNGR1, MIEF1, ATF4, RPS19BP1, TNRC6B, ENSG00000261202, ADSL, ENSG00000284431, SGSM3, MRTFA,
SLC25A17, ST13, XPNPEP3, RBX1, EP300, MIR1281, EP300-AS1, L3MBTL2, ENSG00000235513, RANGAP1, ZC3H7B, TEF, ACO2, TOB2, ENSG00000289841, PHF5A, POLR3H, PMM1, DESI1, XRCC6, SNU13, C22orf46P, CCDC134, SREBF2, CENPM,
WBP2NL, NAGA, Z99716.2, PHETA2, SMDT1, NDUFA6, NDUFA6-DT, AL021878.2, TCF20, ENSG00000182057, LINC01315, LOC101927344, SERHL, RRP7A, SERHL2, RRP7BP, POLDIP3, Z93241.1, RNU12, CYB5R3, ARFGAP3, PACSIN2, TTLL1, TSPO, TTLL12,
EFCAB6, EFCAB6-DT, SAMM50, PARVB, RTL6, PRR5, PRR5-ARHGAP8, KIAA0930, SIRAL2, AL021391.1, FBLN1, ATXN10, LOC124905134, ENSG00000289160, ENSG00000182257, AL121672.3, ENSG00000197182, PPARA, CDPF1, ENSG00000289858, TTC38, TRMU, TBC1D22A, TRCR1, ZBED4,
ALG12, CRELD2, PIM3, MIR6821, TRABD, SELENOO, TRABD-AS1, TUBGCP6, ENSG00000288871, HDAC10, PPP6R2, SBF1, ADM2, NCAPH2, LMF2, SCO2, TYMP, SYCE3, CHKB, CHKB-DT, ARSA, ENSG00000289244, RPL23AP82, RABL2B, TRNT1,
CRBN, SETMAR, ITPR1, ITPR1-DT, LOC124906209, BHLHE40, ARL8B, EDEM1, AC026202.2, AC026202.3, LMCD1, ENSG00000227110, RAD18, SRGAP3, SRGAP3-AS4, THUMPD3, AC026191.1, SETD5, THUMPD3-AS1, MTMR14, BRPF1, OGG1, CAMK1, TADA3, ARPC4,
ARPC4-TTLL3, TTLL3, RPUSD3, CIDEC, JAGN1, IL17RC, ENSG00000288550, CRELD1, PRRT3-AS1, BRK1, VHL, IRAK2, TATDN2, ENSG00000272410, ENSG00000289763, SEC13, ATG7, VGLL4, TAMM41, TIMP4, PPARG, TSEN2, MKRN2, RAF1, ENSG00000290072,
IQSEC1, HDAC11, HDAC11-AS1, CHCHD4, TMEM43, XPC, LSM3, SLC6A6, CCDC174, NR2C2, FGD5-AS1, MRPS25, RBSN, ENSG00000289750, CAPN7, COL6A4P1, EAF1, METTL6, HACL1, BTD, ANKRD28, AC090945.1, DPH3, OXNAD1, AC090948.2,
RFTN1, PLCL2, TBC1D5, LOC105376975, SATB1, RAB5A, EFHB, KAT2B, SGO1, ENSG00000231304, UBE2E2, UBE2E2-DT, UBE2E1, RPL15, NKIRAS1, NR1D2, THRB, ENSG00000228791, TOP2B, MIR4442, NGLY1, OXSM, SLC4A7, CMC1, AZI2,
ZCWPW2, ENSG00000283563, RBMS3, RBMS3-AS3, TGFBR2, STT3B, ENSG00000288926, OSBPL10, ZNF860, GPD1L, CMTM8, AC097639.1, CMTM7, CMTM6, DYNC1LI1, CNOT10, CRTAP, FBXL2, LOC124909362, UBP1, CLASP2, PDCD6IP, PDCD6IP-DT, STAC, TRANK1,
MLH1, EPM2AIP1, CTDSPL, ITGA9-AS1, ENSG00000290076, VILL, PLCD1, ACAA1, OXSR1, XYLB, ACVR2B, ACVR2B-AS1, SCN5A, WDR48, SCN11A, GORASP1, TTC21A, AC092053.2, LOC105377035, SLC25A38, AC104850.2, RPSA, EIF1B, ENTPD3-AS1, ENSG00000223797,
RPL14, ZNF621, CTNNB1, ULK4, TRAK1, VIPR1, SS18L2, SEC22C, ENSG00000289558, NKTR, ZBTB47, ENSG00000230084, HIGD1A, ENSG00000280571, ANO10, ABHD5, AC006058.3, TCAIM, AC104187.1, ZNF445, ZNF660, ENSG00000186448, ENSG00000233509, ZNF501, KIAA1143,
KIF15, TMEM42, MIR564, LARS2, LIMD1, SACM1L, ENSG00000230530, LZTFL1, AC099782.2, FYCO1, ENSG00000288717, XCR1, ALS2CL, TMIE, ENSG00000206549, ENSG00000226074, ENSG00000284672, PTH1R, MYL3, CCDC12, NBEAL2, SETD2, ENSG00000227398, KIF9, KLHL18,
PTPN23, PTPN23-DT, SPMIP3P1, SCAP, ELP6, CSPG5, SMARCC1, DHX30, CDC25A, CAMP, NME6, ENSG00000289043, PLXNB1, CCDC51, TMA7, ENSG00000164053, AC134772.1, TREX1, SHISA5, PFKFB4, UQCRC1, SLC26A6, ENSG00000228350, IP6K2, PRKAR2A,
PRKAR2A-AS1, SLC25A20, P4HTM, LOC124909376, WDR6, DALRD3, NDUFAF3, MIR191, IMPDH2, AC137630.3, QRICH1, ENSG00000290315, USP19, LAMB2, CCDC71, KLHDC8B, IHO1, C3orf62, USP4, GPX1, RHOA, TCTA, ENSG00000290318, NICN1, ENSG00000283189,
DAG1, APEH, RNF123, MST1, AMIGO3, GMPPB, IP6K1, CDHR4, TRAIP, MON1A, RBM6, RBM5, SLC38A3, MIR5787, GNAI2, LINC03143, SEMA3B, ENSG00000232352, IFRD2, HYAL3, NAA80, HYAL2, TUSC2, RASSF1, RASSF1-AS1,
ENSG00000235058, ZMYND10, NPRL2, CYB561D2, ENSG00000272104, LOC101928965, C3orf18, AC096920.1, CISH, MAPKAPK3, MANF, ENSG00000288988, DCAF1, TEX264, LOC124906237, PARP3, RRP9, GPR62, ABHD14B, ABHD14A-ACY1, ABHD14A, ENSG00000272762, ACY1, RPL29, DUSP7,
POC1A, ALAS1, TWF2-DT, TWF2, PPM1M, WDR82, GLYCTK, PHF7, BAP1, SEMA3G, NISCH, NT5DC2, UQCC5, GNL3, PBRM1, GLT8D1, SPCS1, STIMATE, STIMATE-MUSTN1, RFT1, PRKCD, TKT, DCP1A, ACTR8, SELENOK,
ENSG00000289063, WNT5A, WNT5A-AS1, CCDC66, TASOR, ARHGEF3, AC097358.2, IL17RD, APPL1, HESX1, DENND6A, DENND6A-DT, AC137936.1, RPP14, HTD2, PDHB, KCTD6, AC116036.2, ACOX2, CFAP20DC, ENSG00000243295, FHIT, CEP15, PTPRG-AS1, THOC7,
ATXN7, SCAANT1, PSMD6, PRICKLE2, PRICKLE2-DT, ADAMTS9-AS2, MAGI1, SLC25A26, LRIG1, KBTBD8, AC020655.1, SUCLG2, SUCLG2-DT, EOGT, ENSG00000244513, UBA3, ARL6IP5, MITF, SAMMSON, FOXP1, AC112219.2, SHQ1, PPP4R2, FAM86DP, LINC02018,
LINC00960, ZNF717, ROBO1, GBE1, CADM2, VGLL3, HTR1F, CGGBP1, ZNF654, LOC128031834, C3orf38, PROS1, ARL13B, NSUN3, DHFR2, ARL6, CRYBG3, ENSG00000282527, CLDND1, CLDND1-AS1, CPOX, ST3GAL6, ENSG00000239445, DCBLD2, AC091212.1,
COL8A1, ENSG00000184220, TBC1D23, AC129803.1, NIT2, TOMM70, LNP1, TMEM45A, TFG, ABI3BP, SENP7, TRMT10C, PCNP, ZBTB11, ZBTB11-AS1, CEP97, NXPE3, NFKBIZ, ALCAM, CBLB, ENSG00000288848, ENSG00000242759, DUBR, BBX, IFT57,
CIP2A, DZIP3, NECTIN3, ENSG00000242242, PLCXD2, PHLDB2, ABHD10, C3orf52, SLC35A5, ATG3, GTPBP8, AC074044.1, RMP64, NEPRO-AS1, LINC02044, BOC, SPICE1, ENSG00000285943, USF3, ATP6V1A, NAA50, AC108693.2, GRAMD1C, ZDHHC23, AC128687.2,
QTRT2, CCDC191, ZBTB20-AS3, ZBTB20-AS4, ZBTB20, AC026341.1, ENSG00000288896, AC092468.1, IGSF11, B4GALT4, ARHGAP31, ARHGAP31-AS1, TMEM39A, POGLUT1, TIMMDC1, ENSG00000272662, ADPRH, ENSG00000272967, CFAP91, ENSG00000285585, GSK3B, GSK3B-DT, LRRC58, BTNL12P, FSTL1,
RABL3, GTF2E1, STXBP5L, AC072026.2, POLQ, GOLGB1, ENSG00000288868, EAF2, IQCB1, FAM162A, MIX23, WDR5B, ENSG00000242531, WDR5B-DT, KPNA1, LOC107984000, PARP9, DTX3L, PARP14, HSPBAP1, PDIA5, SEC22A, HACD2, ENSG00000239523, MYLK,
CCDC14, KALRN, UMPS, ENSG00000288713, ENSG00000244286, ITGB5, HEG1, ZNF148, ENSG00000289324, SNX4, OSBPL11, FAM86JP, LINC02614, AC092903.2, ALG1L1P, SLC41A3, SLC41A3-AS1, ALDH1L1-AS1, LOC105374088, ZXDC, TXNRD3, CHCHD6, PLXNA1, TPRA1, MCM2,
ABTB1, MGLL, SEC61A1, RNU2-37P, RUVBL1-AS1, RUVBL1, EEFSEC, GATA2, RPN1, RAB7A, AC112484.3, ENSG00000290242, ACAD9, ACAD9-DT, CFAP92, EFCC1, RAB43, ISY1, ISY1-RAB43, ENSG00000288996, CNBP, LOC105374101, HMCES, AC137695.3, ENSG00000206417,
H1-10, EFCAB12, MBD4, IFT122, PLXND1, TMCC1, TMCC1-DT, FAM86HP, PIK3R4, ATP2C1, ASTE1, NEK11, NUDT16L2P, NUDT16-DT, NUDT16, CPNE4, DNAJC13, UBA5, ACAD11, NPHP3, NPHP3-AS1, NPHP3-ACAD11, CDV3, TOPBP1, ENSG00000291042,
SRPRB, AC080128.2, RYK, ENSG00000240006, AMOTL2, ANAPC13, CEP63, ENSG00000288700, EPHB1, PPP2R3A, PCCB, STAG1, STAG1-DT, NCK1, NCK1-DT, DZIP1L, DBR1, ARMC8, NME9, CEP70, FAIM, MRPS22, COPB2, COPB2-DT, SLC25A36,
PXYLP1, ZBTB38, RASA2, LRRC78P, RNF7, ENSG00000285558, ATP1B3, TFDP2, GK5, XRN1, ATR, TRPC1, AC072028.1, PCOLCE2, DIPK2A, PLOD2, PLSCR4, PLSCR1, AGTR1, HLTF, HLTF-AS1, HPS3, TM4SF4, WWTR1, WWTR1-AS1,
COMMD2, RNF13, TSC22D2, SERP1, EIF2A, ERICH6, ERICH6-AS1, ENSG00000244265, SIAH2, ENSG00000289005, P2RY1, AC117394.2, ENSG00000289885, ARHGEF26, ARHGEF26-AS1, DHX36, MME, SLC33A1, ENSG00000284952, LOC105374174, GMPS, SSR3, TIPARP, LINC00886, ENSG00000240875,
LEKR1, LINC00881, ENSG00000289409, CCNL1, RNA5SP146, AC092944.1, SLC66A1LP, MLF1, MLF1-DT, LXN, MFSD1, AC080013.5, IQCJ-SCHIP1, IL12A, C3orf80, IL12A-AS1, IFT80, SMC4, TRIM59, TRIM59-IFT80, KPNA4, KRT8P12, PPM1L, ENSG00000260572, B3GALNT1,
NMD3, PDCD10, SERPINI1, GOLIM4, AC069243.1, TERC, Telomerase-vert, ACTRT3, AC078802.1, SEC62, FHL1P1, PHC3, PRKCI, SKIL, AC026316.2, EIF5A2, AC061708.1, TNIK, ENSG00000279673, PLD1, FNDC3B, ECT2, ENSG00000288895, PIK3CA, PIK3CA-DT,
ZNF639, MFN1, GNB4, ACTL6A, NDUFB5, MRPL47, ENSG00000288698, USP13, ENSG00000145075, LINC03184, FXR1, DNAJC19, SOX2-OT, SOX2, ENSG00000289435, DCUN1D1, MCCC1, B3GNT5, MCF2L2, SNHG33, KLHL24, YEATS2, MAP6D1, ABCC5, EIF2B5,
ENSG00000272721, AC131235.3, DVL3, AP2M1, ABCF3, ALG3, EEF1AKMT4, EEF1AKMT4-ECE2, CAMK2N2, PSMD2, EIF4G1, FAM131A, POLR2H, EPHB3, MAGEF1, LOC107986163, VPS8, EHHADH, MIR5588, MAP3K13, TMEM41A, TMEM41A-DT, SENP2, IGF2BP2, TRA2B,
ETV5, DGKG, DNAJB11, TBCCD1, ENSG00000289971, ST6GAL1, RPL39L, LPP, LPP-AS2, TPRG1, ENSG00000234076, P3H2, P3H2-AS1, IL1RAP, GMNC, CCDC50, MB21D2, OPA1, EEF1A1P23, LOC102724877, HES1, ENSG00000289385, ENSG00000225742, LINC02048, ATP13A3,
ENSG00000233058, TMEM44, ENSG00000229334, LSG1, LINC01972, LINC01968, XXYLT1, ACAP2, PPP1R2, AC069213.1, SDHAP2, AC233280.1, TNK2, ENSG00000289747, SDHAP1, TFRC, PCYT1A, DYNLT2B, TM4SF19-AS1, ENSG00000272741, RNF168, NAA50P2, FBXO45, WDR53, ENSG00000232065,
PIGX, CEP19, PAK2, NCBP2, NCBP2AS2, PIGZ, DLG1, DLG1-AS1, BDH1, SDHAP4, RUBCN, FYTTD1, LRCH3, DRC9, LMLN, ZNF595, ZNF718, ZNF876P, ZNF732, ZNF721, ABCA11P, PIGG, ATP5ME, MYL5, SLC49A3,
PCGF3, PCGF3-AS1, AC139887.5, FGFRL1, ENSG00000273179, SPON2, CTBP1, CTBP1-DT, MAEA, UVSSA, AC147067.1, SLBP, TACC3, TMEM129, LETM1, NSD2, NICOL1, POLN, HAUS3, ENSG00000290263, MXD4, ZFYVE28, RNF4, FAM193A, TNIP2,
SH3BP2, ADD1, SLC75A1, ENSG00000249673, NOP14, GRK4, HTT, HTT-AS, RGS12, LRPAP1, FAM86EP, ENSG00000253917, TMEM128, ENSG00000289032, LYAR, ZBTB49, STX18, STX18-AS1, MSX1, STK32B, EVC2, EVC, WFS1, MAN2B2, S100P,
ENSG00000279859, KIAA0232, TBC1D14, AC097382.3, TADA2B, CFAP184, GRPEL1, ENSG00000245468, AFAP1, LOC389199, SH3TC1, ACOX3, TRMT44, FAM86KP, LOC105369250, FAM86MP, AC105916.1, WDR1, RNA5SP155, ZNF518B, ENSG00000287154, RAB28, NKX3-2, CPEB2, CPEB2-DT,
ZBED11, ENSG00000288606, BST1, TAPT1, TAPT1-AS1, QDPR, LAP3, MED28, MED28-DT, NCAPG, DCAF16, LCORL, SLIT2, PACRGL, ADGRA3, DHX15, SOD3, CCDC149, PI4K2B, SEPSECS, ENSG00000281501, ZCCHC4, ANAPC4, SMIM20, RBPJ,
TBC1D19, STIM2, STIM2-AS1, PGCKA1, RELL1, PGM2, KLF3, ENSG00000231160, FAM114A1, MIR574, KLHL5, WDR19, ENSG00000249207, RFC1, UGDH, UGDH-AS1, SMIM14, SMIM14-DT, N4BP2, ENSG00000205794, RBM47, APBB2, UCHL1, UCHL1-DT, LIMCH1,
TMEM33, ENSG00000249771, SLC30A9, ATP8A1, ENSG00000260519, KCTD8, COMMD8, LOC107986277, ATP10D, ENSG00000286294, NFXL1, NIPAL1, CNGA1, TEC, SLAIN2, FRYL, OCIAD1, DCUN1D4, SGCB, SNORA26, DANCR, LOC107986281, MIR4449, AC104066.4, ERVMER34-1,
RASL11B, SCFD2, FIP1L1, ENSG00000282278, KIT, SRD5A3, ENSG00000288695, TMEM165, SRD5A3-AS1, CLOCK, ENSG00000272969, EXOC1, AASDH, ENSG00000269921, ENSG00000283156, ENSG00000290817, PAICS, PPAT, SRP72, ENSG00000289393, SPMAP2L, REST, POLR2B, NOA1, IGFBP7,
IGFBP7-AS1, AC111197.1, EPHA5, EPHA5-AS1, CENPC, UBA6, UBA6-DT, YTHDC1, UTP3, RUFY3, GRSF1, MOB1B, MOB1B-AS1, DCK, COX18, ANKRD17, ANKRD17-DT, ENSG00000250339, CXCL3, CXCL2, ENSG00000289241, MTHFD2L, AC093677.2, AREG, RCHY1,
THAP6, CDKL2, G3BP2, USO1, NAAA, SDAD1, NUP54, ENSG00000286074, SCARB2, FAM47E, STBD1, ENSG00000289515, AC034139.1, SEPTIN11, ENSG00000289586, CCNI, ENSG00000289496, CCNG2, CNOT6L, ENSG00000289379, MRPL1, FRAS1, ANTXR2, PRDM8, FGF5,
CFAP299, RASGEF1B, ENSG00000284516, HNRNPD, ENSG00000272677, ENOPH1, HNRNPDL, SCD5, SEC31A, THAP9, THAP9-AS1, LIN54, COQ2, HPSE, ABRAXAS1, GPAT3, NKX6-1, CDS1, WDFY3-AS2, MAPK10, PTPN13, AFF1, C4orf36, KLHL8, PKD2,
ENSG00000289034, AC131944.1, HERC5, PYURF, PIGY, PIGY-DT, HERC3, NAP1L5, FAM13A, TIGD2, GPRIN3, SNCA, SNCA-AS1, PDLIM5, STPG2, RAP1GDS1, ENSG00000214559, ENSG00000289532, TSPAN5, ENSG00000260641, EIF4E, AC019131.1, MTTP, TRMT10A, DNAJB14,
H2AZ1, ENSG00000245322, DDIT4L, DDIT4L-AS1, PPP3CA, PPP3CA-DT, SLC39A8, NFKB1, AF213884.3, MANBA, UBE2D3, ENSG00000246560, CISD2, SLC9B1, SLC9B2, CENPE, TET2, PPA2, GSTCD, INTS12, PAPSS1, SGMS2, CYP2U1, CYP2U1-AS1, HADH,
RPL34, RPL34-DT, OSTC, SEC24B, SEC24B-AS1, CASP6, PLA2G12A, GAR1, GAR1-DT, PITX2, FAM241A, AP1AR, ENSG00000260526, TIFA, ALPK1, ZGRF1, LARP7, CAMK2D, ARSJ, SNHG8, SNORA24, ENSG00000291201, METTL14, METTL14-DT, SEC24D,
USP53, ENSG00000178636, ARLN, GTF2IP12, ENSG00000291203, PDE5A, PRDM5, ENSG00000250344, ANXA5, CCNA2, BBS7, BBS7-DT, BLTP1, BBS12, ENSG00000224786, FGF2, AFG2A, NUDT6, SPRY1, ANKRD50, FAT4, AC097462.3, HSPA4L, PLK4, MFSD8,
ABHD18, LARP1B, PGRMC2, JADE1, SCLT1, C4orf33, PCDH10, PCDH10-DT, PABPC4L, ELF2, ENSG00000288785, NDUFC1, NAA15, RAB33B, RAB33B-AS1, ENSG00000145391, SCOC, ENSG00000196951, CLGN, ELMOD2, UCP1, TBC1D9, ENSG00000273472, NOAZFP, IL15,
INPP4B, USP38, USP38-DT, GAB1, SMARCA5, ANAPC10, ABCE1, ENSG00000285713, OTUD4, SMAD1, ENSG00000151611, SLC10A7, ENSG00000288998, TTC29, EDNRA, TMEM184C, ENSG00000251298, PRMT9, ARHGAP10, NR3C2, DCLK2, LRBA, RPS3A, SH3D19, FHIP1A,
FHIP1A-DT, GATB, FBXW7, MIR4453HG, MIR4453, ARFIP1, TIGD4, ENSG00000287642, TRIM2, MND1, TMEM131L, TLR2, PLRG1, MAP9, GUCY1B1, CTSO, PDGFC, ENSG00000250622, TMEM144, ETFDH, C4orf46, PPID, FNIP2, RAPGEF2, NAF1,
FAM218A, TRIM61, TMEM192, MSMO1, DDX60, PALLD, CBR4, ENSG00000251445, SH3RF1, CLCN3, HPF1, ENSG00000198948, GALNT7, GALNT7-DT, HMGB2, ENSG00000288728, SAP30, SAP30-DT, FBXO8, CEP44, GLRA3, SPATA4, SPCS3, SPCS3-AS1, ENSG00000289149,
NEIL3, AGA, ENSG00000177822, AC108142.1, DCTD, WWC2, WWC2-AS2, CDKN2AIP, ING2, ING2-DT, TRAPPC11, RWDD4, AC099343.2, IRF2, IRF2-DT, AC099343.4, CASP3, PRIMPOL, CENPU, ACSL1, ENSG00000289139, AC093824.2, SLC25A4, SNX25, CFAP97,
LRP2BP, ANKRD37, UFSP2, CFAP96, TLR3, CYP4V2, FLJ38576, ENSG00000250971, FRG1, FRG1-DT, SDHA, CCDC127, ENSG00000260774, ENSG00000286001, ENSG00000248925, PDCD6, PDCD6-AHRR, AHRR, EXOC3, ENSG00000221990, SLC9A3-OT1, CEP72, ENSG00000249650, ZDHHC11B, LOC124906471,
BRD9, TRIP13, NKD2, SLC12A7, ENSG00000279908, LPCAT1, ENSG00000271119, ENSG00000291055, ENSG00000188002, SDHAP3, NDUFS6, MRPL36, IRX2, ENSG00000186493, ENSG00000259603, ICE1, ICE1-DT, MED10, ENSG00000287031, NSUN2, SRD5A1, TENT4A, MTRR, FASTKD3, LINC02226,
MIR4458HG, AC091965.1, SEMA5A, SNHG18, MARCHF6, MARCHF6-DT, ROPN1L, ENSG00000250600, ANKRD33B, ENSG00000250106, DNAH5, TRIO, OTULINL, OTULIN, OTULIN-DT, ANKH, ENSG00000272057, FBXL7, ZNF622, ENSG00000289112, MYO10, BASP1, BASP1-AS1, GUSBP1, CDH12,
ENSG00000253940, C5orf22, DROSHA, PDZD2, MTMR12, ZFR, SUB1, TARS1, ENSG00000249572, ADAMTS12, AMACR, ENSG00000289791, RAD1, BRIX1, DNAJC21, SKP2, LMBRD2, NADK2, NIPBL-DT, CPLANE1, CPLANE1-AS1, NUP155, WDR70, EGFLAM, OSMR,
ENSG00000249740, RICTOR, ENSG00000289196, FYB1, DAB2, ENSG00000289699, PTGER4, ENSG00000289540, TTC33, PRKAA1, ENSG00000288911, RPL37, OXCT1, ENSG00000248668, RIMOC1, FBXO4, GHR, ENSG00000177738, ENSG00000251131, ANXA2R, ZBTB35, HMGCS1, TMEM267, AC114956.3, C5orf34,
AC114956.1, PAIP1, MRPS30, MRPS30-DT, PELO, ITGA1, PELO-AS1, MOCS2, MOCS2-DT, ARL15, ENSG00000288957, GPX8, CDC20B, MIR449C, CCNO, CCNO-DT, MTREX, DHX29, PLPP1, SLC38A9, IL6ST, IL6ST-DT, ENSG00000248727, MAP3K1, SETD9,
AC008937.1, MIER3, GPBP1, ENSG00000289152, PLK2, PDE4D, PDE4D-AS1, DEPDC1B, ENSG00000287434, ERCC8, NDUFAF2, SMIM15, ENSG00000251279, ZSWIM6, ENSG00000288936, KIF2A, ENSG00000288643, DIMT1, IPO11, PPWD1, CENPK, NLN, SGTB, ERBIN, ENSG00000269961,
MAST4, ENSG00000229666, PIK3R1, ENSG00000248884, SLC30A5, CCNB1, AC010273.2, CENPH, ENSG00000280187, KGD4, CDK7, CCDC125, AK6, RAD17, TAF9, BDP1, MCCC2, ENSG00000285804, MRPS27, PTCD2, TNPO1, ENSG00000249085, FCHO2, ENSG00000272081, FOXD1,
ANKRA2, UTP15, ARHGEF28, HEXB, ENC1, NSA2, GFM2, GCNT4, ANKRD31, HMGCR, AC008897.2, CERT1, POLK, ANKDD1B, POC5, IQGAP2, F2R, ENSG00000225407, F2RL1, ENSG00000289924, AGGF1, ENSG00000285000, ZBED3, ZBED3-AS1, WDR41,
TBCA, SCAMP1, SCAMP1-AS1, LHFPL2, ARSB, JMY, HOMER1, TENT2, MTX3, SERINC5, ENSG00000288741, ZFYVE16, ENSG00000289317, FAM151B, FAM151B-DT, MSH3, DHFR, CKMT2, ZCCHC9, CKMT2-AS1, SSBP2, ATG10, RPS23, XRCC4, TMEM167A,
EDIL3, EDIL3-DT, COX7C, RASA1, CCNH, ENSG00000285190, ENSG00000289462, TMEM161B, TMEM161B-DT, MEF2C, MEF2C-AS1, CETN3, CETN3-AS1, POLR3G, MBLAC2, LYSMD3, ARRDC3-AS1, NR2F1, MIR2277, ENSG00000287180, ARB2A, ARB2A-DT, ARSK, SKIC3, RFESD,
RHOBTB3, GLRX, ELL2, AC104123.1, CAST, ERAP1, LNPEP, AC009126.1, RIOK2, AC008883.3, RGMB, RGMB-AS1, CHD1, LOC100289230, FAM174A, FAM174A-DT, ST8SIA4, ENSG00000289912, SLCO4C1, PAM, GIN1, PPIP5K2, MACIR, NUDT12, ENSG00000272523,
ENSG00000289260, FER, PJA2, MAN2A1, ENSG00000271849, SLC25A46, TSLP, WDR36, AC008572.1, CAMK4, STARD4, STARD4-AS1, NREP, ENSG00000224032, SNORA13, EPB41L4A, EPB41L4A-DT, APC, REEP5, DCP2, MCC, TRIM36, CCDC112, FEM1C, TMED7,
TMED7-TICAM2, CDO1, SEMA6A, SEMA6A-AS2, DTWD2, DMXL1, ENSG00000249494, TNFAIP8, HSD17B4, SRFBP1, LOX, SNX2, SNX24, PPIC, ENSG00000249996, CEP120, CSNK1G3, ENSG00000288766, AC113398.2, ZNF608, GRAMD2B, ALDH7A1, LMNB1, LMNB1-DT, MARCHF3,
C5orf63, ENSG00000279446, PRRC1, SLC12A2, SLC12A2-DT, FBN2, SLC27A6, ISOC1, CHSY3, LYRM7, CDC42SE2, RAPGEF6, FNIP1, ENSG00000273217, ENSG00000279584, P4HA2, PDLIM4, SLC22A4, IRF1, RAD50, SEPTIN8, SHROOM1, GDF9, UQCRQ, AFF4,
AFF4-DT, ZCCHC10, ENSG00000287054, HSPA4, ENSG00000279691, AC113410.4, C5orf15, VDAC1, AC008608.2, TCF7, PPP2CA, MIR3661, ENSG00000270177, ENSG00000272772, CDKL3, UBE2B, ENSG00000273345, XTBD1, LINC01843, JADE2, SAR1B, CAMLG, DDX46, TXNDC15, PCBD2,
ENSG00000279799, VTRNA2-1, Vault-3, HNRNPA0, FAM13B, ENSG00000246323, BRD8, KIF20A, CDC23, CDC25C, ENSG00000120709, KDM3B, EGR1, ENSG00000289267, ETF1, ENSG00000289155, HSPA9, CTNNA1, CTNNA1-AS1, SIL1, ENSG00000280987, SNHG4, MATR3, PAIP2, SPATA24,
DNAJC18, UBE2D2, PSD2-AS1, NRG2, PURA, LOC124900193, ENSG00000254363, CYSTM1, HBEGF, ANKHD1, ANKHD1-DT, ANKHD1-EIF4EBP3, EIF4EBP3, SRA1, APBB3, SLC35A4, MIR6831, TMCO6, IK, NDUFA2, MIR3655, WDR55, HARS2, HARS1, ZMAT2,
VTRNA1-1, ENSG00000292256, ENSG00000288892, TAF7, ENSG00000288095, PCDHGC4, DIAPH1, ENSG00000228737, RELL2, HDAC3, FCHSD1, ARAP3, ENSG00000289478, DELE1, RNF14, SPRY4, LINC01844, FGF1, ARHGAP26, NR3C1, RN7SL87P, YIPF5, KCTD16, PRELID2, SH3RF2,
GRXCR2, RBM27, RBM27-POU4F3, TCERG1, STK32A, ENSG00000250343, DPYSL3, FBXO38, ENSG00000247199, ADRB2, ABLIM3, AFAP1L1, PCYOX1L, ENSG00000253618, ENSG00000249669, CSNK1A1, PPARGC1B, SLC26A2, HMGXB3, TIGD6, CSF1R, PDGFRB, ARSI, TCOF1, ENSG00000254333,
NDST1, SYNPO, RBM22, SMIM3, GPX3, TNIP1, ENSG00000289970, ANXA6, AC008641.1, PDGFRL2P, GM2A, SLC36A1, ATOX1, G3BP1, LOC100652758, MFAP3, FAM114A2, GALNT10, SAP30L, SAP30L-AS1, LARP1, FAXDC2, CNOT8, GEMIN5, HAVCR2,
MED7, CYFIP2, ENSG00000253653, THG1L, LSM11, CLINT1, EBF1, LINC02202, RNF145, AC134043.2, UBLCP1, ENSG00000288764, ADRA1B, PWWP2A, ENSG00000270612, C1QTNF2, ZBED8, PTTG1, CCNG1, ENSG00000254186, HMMR, NUDCD2, MAT2B, ENSG00000253978, WWC1,
PANK3, SLIT3, SPDL1, KCNIP1, KCNIP1-AS1, NPM1, FBXW11, ENSG00000288799, STK10, NEURL1B, LOC105377730, ENSG00000289170, ENSG00000288737, ERGIC1, RPL26L1, RPL26L1-AS1, ATP6V0E1, CREBRF, BNIP1, ENSG00000253172, STC2, BOD1, LINC01485, CPEB4, SFXN1,
SIMC1, ARL10, NOP16, HIGD2A, RNF44, CDHR2, GPRIN1, SNCB, EIF4E1B, TSPAN17, UIMC1, FGFR4, NSD1, MXD3, GRK6, DBN1, PDLIM7, DDX41, TMED9, B4GALT7, NHP2, ENSG00000289726, HNRNPAB, ENSG00000289390, PHYKPL,
COL23A1, CLK4, ZNF354A, ZNF354B, ZNF354C, RUFY1, HNRNPH1, CANX, HMGB3P22, MAML1, MGAT4B, SQSTM1, MRNIP, MRNIP-DT, TBC1D9B, RNF130, MAPK9, MAPK9-DT, GFPT2, CNOT6, MGAT1, ENSG00000280161, LINC00847, HEIH, ZFP62,
AC008443.4, TRIM41, MIR4638, RACK1, SNORD95, ENSG00000233937, TRIM52, ENSG00000248275, DUSP22, ENSG00000287265, FOXQ1, FOXC1, LINC01600, LINC02521, WRNIP1, SERPINB1, ENSG00000230438, SERPINB6, LINC01011, NQO2, NQO2-AS1, ENSG00000271361, ENSG00000288612, RIPK1, ENSG00000272277,
BPHL, TUBB2A, TUBB2B, PSMG4, SLC22A23, ENSG00000270504, PXDC1, FAM50B, AL138831.2, ENSG00000288904, PRP4K, AL138831.1, CDYL, CDYL-AS1, RPP40, LYRM4-AS1, PPP1R3G, FARS2, LYRM4, FARS2-AS1, RREB1, AL139095.5, SSR1, RIOK1, CAGE1,
DSP-AS1, SNRNP48, BMP6, TXNDC5, BLOC1S5, BLOC1S5-TXNDC5, EEF1E1, LOC105374910, ENSG00000265818, SLC35B3, ENSG00000285219, TFAP2A-AS2, PAK1IP1, C6orf52, TMEM14C, TMEM14B, TMEM14B-DT, ENSG00000272162, MAK, SMIM13, TMEM170B, AL022724.2, HIVEP1, ENSG00000145979, ENSG00000289257,
GFOD1, SIRT5, NOL7, ENSG00000261071, RANBP9, MCUR1, RNF182, ENSG00000285639, AL353152.2, JARID2, ENSG00000271888, JARID2-AS1, MYLIP, GMPR, ATXN1, ENSG00000229931, ENSG00000289863, CAP2, FAM8A1, ENSG00000286885, NUP153, ENSG00000272269, KIF13A, TPMT, KDM1B,
RNF144B, LNC-LBCS, ID4, MBOAT1, ENSG00000227803, E2F3, ENSG00000289981, SOX4, LOC105374971, ALDH5A1, TDP2, ACOT13, C6orf62, LINC02828, ENSG00000288851, GMNN, CARMIL1, TRIM38, LINC02980, H4C1, H4C2, H3C2, H1-2, HFE, H4C3,
H2BC4, ENSG00000291336, H2BC5, H1-4, ENSG00000289117, ENSG00000291338, H2BC6, ENSG00000283064, H4C4, H2BC8, H2AC8, H4C6, H2BC9, H4C8, ENSG00000289447, BTN3A1, BTN2A1, HMGN4, ABT1, ZNF322, H2BC11, ENSG00000290009, ZNF184, AL021918.5, H2BC13,
H2AC13, H4C11, H4C12, H1-5, ZSCAN16, ZKSCAN8, ENSG00000226314, ZSCAN9, ZSCAN26, ENSG00000276302, PGBD1, ZKSCAN3, ENSG00000286819, Z98745.2, ENSG00000224157, TRIM27, GABBR1, HLA-F, ENSG00000225864, HLA-F-AS1, ENSG00000227758, ENSG00000273340, AL645939.4, AL645939.5, ENSG00000176998,
HLA-V, HLA-H, ENSG00000230521, HLA-A, ENSG00000227766, PPP1R11, TRIM26, HLA-L, TRIM39, HCG18, ENSG00000270604, RPP21, HLA-E, LINC02569, GNL1, ABCF1, ENSG00000290047, MRPS18B, PPP1R10, ATAT1, C6orf136, PPP1R18, NRM, MDC1, TUBB,
FLOT1, ENSG00000272273, DDR1, GTF2H4, ENSG00000288473, VARS2, PSORS1C1, TCF19, CCHCR1, POU5F1, HCG27, AL662844.4, HLA-C, ENSG00000288813, MICA, MICB, DDX39B, DDX39B-AS1, NFKBIL1, ATP6V1G2, ATP6V1G2-DDX39B, PRRC2A, ENSG00000289375, APOM, BAG6,
C6orf47, CSNK2B, GPANK1, ENSG00000263020, LY6G5C, ABHD16A, DDAH2, CLIC1, MSH5, MSH5-SAPCD1, VARS1, LSM2, HSPA1A, HSPA1L, ENSG00000289637, HSPA1B, ENSG00000289829, NEU1, C2, EHMT2, ZBTB12, CFB, SKIC2, NELFE, TNXB

Transcription factor: KLF11 (KLF transcription factor 11)
